pyridoxine biosynthetic process
Mus musculus, Gene Ontology annotations

The chemical reactions and pathways resulting in the formation of pyridoxine, 2-methyl-3-hydroxy-4,5-bis(hydroxymethyl)pyridine, one of the vitamin B6 compounds.

Identifier: GO:0008615
Synonyms: pyridoxine anabolism; pyridoxine biosynthesis; pyridoxine formation; pyridoxine synthesis
Parent terms: is a pyridoxine metabolic process; is a vitamin B6 biosynthetic process
Aspect: biological process
Evidence codes: IEA electronic annotation

Genes annotated directly (1):
- Pnpo (pyridoxine 5'-phosphate oxidase): involved in, IEA
